Gene set: Idiopathic pulmonary fibrosis ORPHA:2032
Species: Homo sapiens
Database: Enrichr library Orphanet Augmented 2021
Set type: genes associated with a disease
Resource: http://www.orphadata.org/

Genes (113):
- ITPR3 (inositol 1,4,5-trisphosphate receptor type 3)
- GOLGA2P7 (GOLGA2 pseudogene 7)
- EVPL (envoplakin)
- RTEL1 (regulator of telomere elongation helicase 1)
- CGN (cingulin)
- ATN1 (atrophin 1)
- SPTBN2 (spectrin beta, non-erythrocytic 2)
- PLXNB2 (plexin B2)
- MYBBP1A (MYB binding protein 1a)
- CAMSAP3 (calmodulin regulated spectrin associated protein family member 3)
- PAK4 (p21 (RAC1) activated kinase 4)
- FASN (fatty acid synthase)
- BAIAP2L1 (BAR/IMD domain containing adaptor protein 2 like 1)
- TMEM125 (transmembrane protein 125)
- PLXNB1 (plexin B1)
- CDC42BPB (CDC42 binding protein kinase beta)
- PCNX3 (pecanex 3)
- MAL2 (mal, T cell differentiation protein 2)
- PRRC2B (proline rich coiled-coil 2B)
- NCOR2 (nuclear receptor corepressor 2)
- JAG2 (jagged canonical Notch ligand 2)
- NEURL4 (neuralized E3 ubiquitin protein ligase 4)
- SUSD2 (sushi domain containing 2)
- TERT (telomerase reverse transcriptase)
- PKD1P1 (polycystin 1, transient receptor potential channel interacting pseudogene 1)
- SLC29A2 (solute carrier family 29 member 2)
- MYH14 (myosin heavy chain 14)
- EIF4G1 (eukaryotic translation initiation factor 4 gamma 1)
- GTF3C1 (general transcription factor IIIC subunit 1)
- MAST2 (microtubule associated serine/threonine kinase 2)
- CNOT12 (CCR4-NOT transcription complex subunit 12)
- LAMA5 (laminin subunit alpha 5)
- PRKCSH (PRKCSH beta subunit of glucosidase II)
- NHSL3 (NHS like 3)
- SACK1H (scaffolding CK1 anchoring protein H)
- DOCK6 (dedicator of cytokinesis 6)
- MAPK15 (mitogen-activated protein kinase 15)
- TMEM63B (transmembrane protein 63B)
- FLNB (filamin B)
- RRBP1 (ribosome binding protein 1)
- PARN (poly(A)-specific ribonuclease)
- INTS1 (integrator complex subunit 1)
- USP43 (ubiquitin specific peptidase 43)
- CPSF1 (cleavage and polyadenylation specific factor 1)
- CEP170B (centrosomal protein 170B)
- MST1R (macrophage stimulating 1 receptor)
- JUP (junction plakoglobin)
- ATP2C2 (ATPase secretory pathway Ca2+ transporting 2)
- ESRP2 (epithelial splicing regulatory protein 2)
- SRRM2 (serine/arginine repetitive matrix 2)
- ATP11A (ATPase phospholipid transporting 11A)
- AP3D1 (adaptor related protein complex 3 subunit delta 1)
- FOXP4 (forkhead box P4)
- EPS8L2 (EPS8 signaling adaptor L2)
- MINK1 (misshapen like kinase 1)
- SFTPA1 (surfactant protein A1)
- IFT140 (intraflagellar transport 140)
- ARHGEF16 (Rho guanine nucleotide exchange factor 16)
- ABCA3 (ATP binding cassette subfamily A member 3)
- GRB7 (growth factor receptor bound protein 7)
- TSC2 (TSC complex subunit 2)
- SFTPA2 (surfactant protein A2)
- LRP5 (LDL receptor related protein 5)
- SEC16A (SEC16 homolog A, endoplasmic reticulum export factor)
- ANKRD52 (ankyrin repeat domain 52)
- KRT8 (keratin 8)
- GBF1 (golgi brefeldin A resistant guanine nucleotide exchange factor 1)
- AGRN (agrin)
- DNM2 (dynamin 2)
- ACTN4 (actinin alpha 4)
- RAP1GAP (RAP1 GTPase activating protein)
- SREBF1 (sterol regulatory element binding transcription factor 1)
- FAM13A (family with sequence similarity 13 member A)
- PKP3 (plakophilin 3)
- GANAB (glucosidase II alpha subunit)
- PRRC2A (proline rich coiled-coil 2A)
- BLTP2 (bridge-like lipid transfer protein family member 2)
- GCN1 (GCN1 activator of EIF2AK4)
- CTNND1 (catenin delta 1)
- MUC5B (mucin 5B, oligomeric mucus/gel-forming)
- ARHGAP39 (Rho GTPase activating protein 39)
- FA2H (fatty acid 2-hydroxylase)
- CDC42BPG (CDC42 binding protein kinase gamma)
- CC2D1A (coiled-coil and C2 domain containing 1A)
- TERC (telomerase RNA component)
- DAG1 (dystroglycan 1)
- SYMPK (symplekin scaffold protein)
- NUMA1 (nuclear mitotic apparatus protein 1)
- STN1 (STN1 subunit of CST complex)
- ATP1A1 (ATPase Na+/K+ transporting subunit alpha 1)
- PRR12 (proline rich 12)
- RAI1 (retinoic acid induced 1)
- CLDN3 (claudin 3)
- CNKSR1 (connector enhancer of kinase suppressor of Ras 1)
- CLUH (CLUH binding protein of NUMT mRNA)
- DSP (desmoplakin)
- MMP15 (matrix metallopeptidase 15)
- EPHX1 (epoxide hydrolase 1)
- ITGB4 (integrin subunit beta 4)
- CASKIN2 (CASK interacting protein 2)
- SUPT6H (SPT6 homolog, histone chaperone and transcription elongation factor)
- LLGL2 (LLGL scribble cell polarity complex component 2)
- SFTPC (surfactant protein C)
- SIPA1L3 (signal induced proliferation associated 1 like 3)
- ADAM15 (ADAM metallopeptidase domain 15)
- PTPRF (protein tyrosine phosphatase receptor type F)
- FOXA1 (forkhead box A1)
- SCRIB (scribble planar cell polarity protein)
- TMEM94 (transmembrane protein 94)
- TBC1D9B (TBC1 domain family member 9B)
- TAOK2 (TAO kinase 2)
- PRPF8 (pre-mRNA processing factor 8)
- DPP9 (dipeptidyl peptidase 9)
